microRNA set: positive regulation of canonical Wnt signaling pathway (GO:0090263)
Species: Mus musculus
Database: miEAA, GO Annotations indirect mature

microRNAs (194):
mmu-let-7b-5p, mmu-let-7e-5p, mmu-miR-10a-5p, mmu-miR-10b-5p, mmu-miR-1187, mmu-miR-1192, mmu-miR-1195, mmu-miR-1198-5p, mmu-miR-1199-5p, mmu-miR-122-5p, mmu-miR-124-3p, mmu-miR-125b-2-3p, mmu-miR-128-3p, mmu-miR-129-1-3p, mmu-miR-129-2-3p, mmu-miR-129-5p, mmu-miR-130b-3p, mmu-miR-132-3p, mmu-miR-136-5p, mmu-miR-140-5p, mmu-miR-141-3p, mmu-miR-142a-3p, mmu-miR-146b-5p, mmu-miR-149-5p, mmu-miR-151-5p,
mmu-miR-155-5p, mmu-miR-15a-5p, mmu-miR-16-5p, mmu-miR-17-5p, mmu-miR-181a-5p, mmu-miR-181b-5p, mmu-miR-183-5p, mmu-miR-185-5p, mmu-miR-186-5p, mmu-miR-1894-5p, mmu-miR-1896, mmu-miR-18a-5p, mmu-miR-18b-5p, mmu-miR-190a-5p, mmu-miR-192-5p, mmu-miR-1943-5p, mmu-miR-1955-3p, mmu-miR-1970, mmu-miR-19b-3p, mmu-miR-1b-5p, mmu-miR-200a-3p, mmu-miR-200b-3p, mmu-miR-200c-3p, mmu-miR-203-3p, mmu-miR-205-5p,
mmu-miR-208a-5p, mmu-miR-20a-5p, mmu-miR-214-3p, mmu-miR-215-5p, mmu-miR-21a-5p, mmu-miR-223-3p, mmu-miR-224-5p, mmu-miR-23b-3p, mmu-miR-23b-5p, mmu-miR-24-3p, mmu-miR-26a-5p, mmu-miR-27a-3p, mmu-miR-27b-3p, mmu-miR-290a-5p, mmu-miR-292a-5p, mmu-miR-297a-5p, mmu-miR-297b-5p, mmu-miR-297c-5p, mmu-miR-298-5p, mmu-miR-29a-3p, mmu-miR-29b-1-5p, mmu-miR-29b-2-5p, mmu-miR-29b-3p, mmu-miR-301b-3p, mmu-miR-3064-5p,
mmu-miR-3065-5p, mmu-miR-3070-2-3p, mmu-miR-3070-3p, mmu-miR-3076-5p, mmu-miR-3080-3p, mmu-miR-3082-5p, mmu-miR-3084-3p, mmu-miR-3085-3p, mmu-miR-3087-3p, mmu-miR-3088-3p, mmu-miR-3089-5p, mmu-miR-3095-5p, mmu-miR-3098-5p, mmu-miR-30a-5p, mmu-miR-30b-5p, mmu-miR-30c-5p, mmu-miR-30d-5p, mmu-miR-30e-5p, mmu-miR-31-5p, mmu-miR-3113-5p, mmu-miR-324-3p, mmu-miR-329-3p, mmu-miR-335-3p, mmu-miR-338-3p, mmu-miR-338-5p,
mmu-miR-339-5p, mmu-miR-340-5p, mmu-miR-342-5p, mmu-miR-344f-5p, mmu-miR-3470a, mmu-miR-3473a, mmu-miR-3473c, mmu-miR-3473d, mmu-miR-34a-5p, mmu-miR-34b-5p, mmu-miR-34c-5p, mmu-miR-362-3p, mmu-miR-362-5p, mmu-miR-375-3p, mmu-miR-376c-3p, mmu-miR-377-3p, mmu-miR-384-5p, mmu-miR-425-5p, mmu-miR-429-3p, mmu-miR-433-3p, mmu-miR-448-3p, mmu-miR-448-5p, mmu-miR-449a-5p, mmu-miR-449b, mmu-miR-449c-5p,
mmu-miR-451a, mmu-miR-452-3p, mmu-miR-455-3p, mmu-miR-465a-5p, mmu-miR-465b-5p, mmu-miR-465c-5p, mmu-miR-466a-5p, mmu-miR-466b-3p, mmu-miR-466c-3p, mmu-miR-466d-5p, mmu-miR-466e-5p, mmu-miR-466f-3p, mmu-miR-466i-3p, mmu-miR-466i-5p, mmu-miR-466k, mmu-miR-466l-5p, mmu-miR-466m-3p, mmu-miR-466o-3p, mmu-miR-466p-3p, mmu-miR-466p-5p, mmu-miR-467f, mmu-miR-468-3p, mmu-miR-471-3p, mmu-miR-488-3p, mmu-miR-493-3p,
mmu-miR-494-3p, mmu-miR-495-3p, mmu-miR-497a-5p, mmu-miR-499-5p, mmu-miR-501-5p, mmu-miR-5101, mmu-miR-5107-5p, mmu-miR-511-3p, mmu-miR-5135, mmu-miR-541-5p, mmu-miR-546, mmu-miR-590-5p, mmu-miR-599, mmu-miR-665-3p, mmu-miR-666-5p, mmu-miR-669b-5p, mmu-miR-669f-3p, mmu-miR-669h-3p, mmu-miR-669i, mmu-miR-669j, mmu-miR-669k-3p, mmu-miR-674-5p, mmu-miR-675-3p, mmu-miR-679-5p, mmu-miR-682,
mmu-miR-686, mmu-miR-692, mmu-miR-694, mmu-miR-695, mmu-miR-697, mmu-miR-706, mmu-miR-709, mmu-miR-714, mmu-miR-758-3p, mmu-miR-761, mmu-miR-7b-5p, mmu-miR-804, mmu-miR-875-3p, mmu-miR-876-5p, mmu-miR-881-3p, mmu-miR-882, mmu-miR-883a-3p, mmu-miR-883b-3p, mmu-miR-9-5p
